Transcription factor: JAZF1 (JAZF zinc finger 1)
Species: Homo sapiens
Database: ChEA3 tissue library, prostate
Content: genes co-expressed with the factor in samples of this tissue

Co-expressed genes (300):
MEF2C, WIPF1, FGL2, SLC8A1, GIMAP8, LCP2, LAMA4, MAMDC2, IKZF1, EDNRA, HCLS1, RHOQ, ITGA9, MTURN, SCN7A, GIMAP6, ITGA1, KCNAB1, PLSCR4, EYA4, FHL5, PID1, ADHFE1, CMYA5, SPARCL1,
DOCK2, PDGFRA, LMCD1, CPED1, SPOCK3, CCDC80, COL14A1, PALLD, TAGAP, GIMAP5, CSF1R, AOAH, MEIS1, COL21A1, SRD5A2, PDE7B, EYA1, RCAN2, MYLK, HMGCLL1, EGFLAM, CYBRD1, SLIT3, DAB2, HRH2,
PGM5, PDE5A, PLN, OGN, ECM2, PIK3CG, MEOX2, EBF1, MYOZ3, AC013461.1, FBXL7, PTPRC, PRRX1, C1QTNF7, FAM107A, ASB5, IP6K3, PCDH10, LAMA2, ZEB2, CDC42EP3, CHRDL1, PRICKLE2, PARM1, GIMAP7,
MASP1, RSPO3, FYB1, PRDM6, ISL1, SYTL3, MYOCD, DOK2, PILRA, GIMAP4, IL7R, ANGPT1, DAAM2, PCDH18, STX7, PLEKHA2, GPSM3, GPM6B, RUNX1T1, NECAB1, FAM162B, CXCR4, POPDC2, CNTN1, EIF4E3,
DES, LDB2, ANGPTL2, LST1, FGD5, FILIP1L, SYNPO2, RBMS3, FAM153A, FILIP1, AIF1, ITGA4, TIMP3, MYO1G, GAPDHP42, CD48, PGR, ADCYAP1R1, RASGRF2, ADH1B, PLEK, SULF1, PRPH2, GIMAP1, HLA-DOA,
KDR, PREX2, VSTM4, TPM2, CLEC5A, MATN2, PI16, RBPMS, BHLHE22, CEP162, ZNF655, CEP85L, GPRIN3, MYL9, LAT2, TXLNB, SSPN, GSN, MSRB3, RP11-611L7.2, TRANK1, ANKRD6, THEMIS, CLIP3, TREM1,
IRAG1, KCNMB1, ARMCX4, DCN, DCDC2C, FOXF1, SLIT2, RAB44, SPON1, CD36, CCN2, TRBV20-1, CPNE5, ACTA2, TFEC, CKMT2, RP11-652G5.2, FAT4, NEXN, TPM1, MEIKIN, ADCY5, MGAM, COL15A1, BNC2,
SYNE1, GPR25, THBS4, NHSL2, ZEB1, ZFP36L2, SYNPO, JAM2, SPRY1, CACNA2D1, IGFBP7, TOX, ACTG2, ARHGAP25, GPRASP1, SNCA, SLC9A9, TRIL, PENK, PARVA, FYN, ZNF853, LRCH2, HECA, CNN1,
CYTIP, GIMAP1-GIMAP5, PDGFRB, HK3, RP11-33B1.1, HLA-DRA, CAMK4, MED28P8, MYH11, PODN, PLCL2, RNF180, LHFPL6, AKAP19, HHIP, ADAM28, MYOM2, TLR4, PRKAG3, RPL21P44, TCF4, SLC25A37, ALDH1A2, CSRP1, TIAM2,
CALHM5, NTRK2, RBMS1, NME8, RFTN1, TENM3, P2RY13, PXT1, GYPC, FZD7, AC008592.3, ANTXR2, ESR1, TACC1, CD302, TMEM176A, PEBP4, CMAHP, CREBRF, LTB, OTOF, ITIH5, PKD2, PLEKHG1, WFDC1,
MPEG1, GSTM2, NKAIN2, GNRH1, SMCO1, RNF150, TRAT1, MYOT, RGS5, PARP8, AC055733.1, ADAMDEC1, FAM153B, ENTPD1, TRBV19, CD93, MYOC, SH3BP5, IGF1, SOX17, SMOC2, CEP68, KAT2B, EMCN, NCR3,
AEBP1, CD14, DDR2, SYNM, RNF175, COL8A1, CRIP3, PLAGL1, NRP2, SORBS2, TREML1, PNISR, SPARC, FGFR1, COL6A3, GTF2IRD2B, MSR1, SFRP1, RASL12, COL4A3, NCF1, TLR2, GJA1, PPP1R12B, PRELP
